Set: phosphatidylinositol-3,4,5-trisphosphate binding
Species: Homo sapiens
Database: Harmonizome dataset GO Molecular Function Annotations 2025
Description: Interacting selectively and non-covalently with phosphatidylinositol-3,4,5-trisphosphate, a derivative of phosphatidylinositol in which the inositol ring is phosphorylated at the 3', 4' and 5' positions. (Gene Ontology, GO_0005547)
Link: http://amigo.geneontology.org/amigo/term/GO:0005547
Set type: molecular function
Association: gene-molecular function associations from curated gene annotations
Measurement: association by literature curation

Genes (38):
BTK ARAP1 GAB2 HIP1R RAG2 WASHC2C PHLDA3 COMMD1 MYO1G DAPP1 IQGAP1 ZFYVE16 ADAP2 ANXA8L1 MYO10 PLEKHB2 JPH2 ARAP3 RACGAP1 CYTH3 ARAP2 PTGES2 AKT1 FCHSD2 OBSCN
FERMT2 MYO1B DNM1 MAPKAP1 FUNDC2 ZFYVE1 IQGAP2 OGT PLA2G4E KIF16B PARD3 ARHGAP9 ADAP1
